Organism: Homo sapiens
Source: miEAA, NPInter mature

microRNAs (47):
hsa-miR-500a-3p hsa-miR-200b-3p hsa-miR-576-3p hsa-miR-1305 hsa-miR-513a-3p hsa-miR-4277 hsa-miR-4311 hsa-miR-3139 hsa-miR-539-5p hsa-miR-2115-3p hsa-miR-509-3p hsa-miR-200a-3p hsa-miR-302a-3p hsa-miR-891b hsa-miR-411-3p hsa-miR-3151-5p hsa-miR-626 hsa-miR-3182 hsa-miR-486-3p hsa-miR-466 hsa-miR-429 hsa-miR-379-3p hsa-miR-557 hsa-miR-603 hsa-miR-217-5p
hsa-miR-335-3p hsa-miR-128-3p hsa-miR-580-3p hsa-miR-4282 hsa-miR-607 hsa-miR-373-3p hsa-miR-571 hsa-miR-219a-2-3p hsa-miR-143-3p hsa-miR-509-3-5p hsa-miR-324-3p hsa-miR-4251 hsa-miR-616-3p hsa-miR-455-3p hsa-miR-141-3p hsa-miR-28-3p hsa-miR-200c-3p hsa-miR-3130-3p hsa-miR-3153 hsa-miR-708-3p hsa-miR-507 hsa-miR-550a-3p

microRNA set: CASQ2
